# Mitochondrial Complex II Deficiency Nuclear Type 2

Organism: Homo sapiens
Source: Rat Genome Database disease ontology annotations
Evidence codes: IAGP association of genotype and phenotype

Genes annotated directly (1):
- SDHAF1 (succinate dehydrogenase complex assembly factor 1): IAGP from ClinVar; IAGP from OMIM; IAGP from ClinVar PMID:19465911; 3 more

Identifier: DOID:9008405
Synonyms: MC2DN2; MITOCHONDRIAL COMPLEX 2 DEFICIENCY, NUCLEAR TYPE 2; SDHAF1-RELATED CONDITION
Parent terms: is a mitochondrial complex II deficiency
